FBLIM1
Homo sapiens, miEAA, NPInter mature

microRNAs (4):
- hsa-miR-1236-3p
- hsa-miR-3194-5p
- hsa-miR-346
- hsa-miR-644a
